Organism: Mus musculus
Source: CellMarker 2.0
Tissue: Retina
Condition: normal

Marker genes (7):
- Chia1 (chitinase, acidic 1): single-cell sequencing (PMID 30018341)
- Cimap3 (ciliary microtubule associated protein 3): single-cell sequencing (PMID 30018341)
- Col19a1 (collagen, type XIX, alpha 1): single-cell sequencing (PMID 30018341)
- Cthrc1 (collagen triple helix repeat containing 1): single-cell sequencing (PMID 30018341)
- Gm42722 (predicted gene 42722): single-cell sequencing (PMID 30018341)
- Prox1 (prospero homeobox 1): single-cell sequencing (PMID 30018341)
- Runx2 (runt related transcription factor 2): single-cell sequencing (PMID 30018341)

Cell type: Rheaume et al.Nat Commun.24, Retina
Cell Ontology: CL:0000740
Papers: Single cell transcriptome profiling of retinal ganglion cells identifies cellular subtypes. Nature communications 2018 (PMID 30018341)
